# PMC4018747 F4

Organism: Homo sapiens
Source: Enrichr library PFOCR Pathways 2023
Set type: genes read from a pathway figure of a published paper
Resource: https://pfocr.wikipathways.org/

Genes (9):
REV1, ATRIP, ATR, PCNA, POLI, RPA2, POLK, POLN, RAD18

Study: PMC4018747
